Organism: Mus musculus
Source: miEAA, GO Annotations indirect mature

microRNAs (130):
mmu-miR-136-5p, mmu-miR-290a-5p, mmu-miR-340-5p, mmu-miR-1197-3p, mmu-miR-881-3p, mmu-miR-466o-5p, mmu-miR-466m-3p, mmu-miR-7b-5p, mmu-miR-302a-3p, mmu-miR-511-3p, mmu-miR-124-3p, mmu-miR-694, mmu-let-7b-5p, mmu-miR-1954, mmu-miR-150-5p, mmu-miR-5127, mmu-miR-491-5p, mmu-miR-466k, mmu-miR-24-3p, mmu-miR-190a-5p, mmu-miR-188-3p, mmu-miR-26a-5p, mmu-miR-10b-5p, mmu-miR-297a-5p, mmu-miR-129-5p,
mmu-miR-9-5p, mmu-miR-673-5p, mmu-miR-374b-5p, mmu-miR-540-3p, mmu-miR-466o-3p, mmu-miR-155-5p, mmu-miR-208a-3p, mmu-miR-195a-5p, mmu-miR-466f-3p, mmu-miR-10a-5p, mmu-miR-5101, mmu-miR-467h, mmu-miR-16-5p, mmu-miR-301b-3p, mmu-miR-344d-3p, mmu-miR-692, mmu-miR-3058-5p, mmu-miR-329-3p, mmu-miR-339-5p, mmu-miR-291a-3p, mmu-miR-686, mmu-miR-3064-5p, mmu-miR-143-5p, mmu-miR-186-5p, mmu-miR-34a-5p,
mmu-miR-292a-5p, mmu-miR-499-5p, mmu-miR-30d-5p, mmu-miR-690, mmu-miR-466d-5p, mmu-miR-362-3p, mmu-miR-425-5p, mmu-miR-374c-5p, mmu-miR-342-3p, mmu-miR-30b-5p, mmu-miR-434-3p, mmu-miR-206-3p, mmu-miR-122-5p, mmu-miR-17-5p, mmu-miR-298-5p, mmu-miR-140-5p, mmu-miR-1981-5p, mmu-miR-30c-5p, mmu-miR-541-5p, mmu-miR-466l-5p, mmu-miR-1897-5p, mmu-miR-181a-5p, mmu-miR-3093-5p, mmu-miR-466b-3p, mmu-miR-1971,
mmu-miR-466i-3p, mmu-miR-376c-3p, mmu-miR-19b-3p, mmu-miR-203-5p, mmu-miR-211-5p, mmu-miR-208b-3p, mmu-miR-344e-3p, mmu-miR-362-5p, mmu-miR-377-3p, mmu-miR-149-5p, mmu-miR-706, mmu-miR-204-5p, mmu-miR-200a-3p, mmu-miR-709, mmu-miR-466c-3p, mmu-miR-15a-5p, mmu-miR-574-3p, mmu-miR-449a-5p, mmu-miR-466p-3p, mmu-miR-302d-3p, mmu-miR-3110-5p, mmu-miR-467b-5p, mmu-miR-546, mmu-miR-139-5p, mmu-miR-294-3p,
mmu-miR-3470a, mmu-miR-5135, mmu-miR-5113, mmu-miR-34b-5p, mmu-miR-410-3p, mmu-miR-34b-3p, mmu-miR-466l-3p, mmu-miR-1264-3p, mmu-miR-324-3p, mmu-miR-223-3p, mmu-miR-3074-2-3p, mmu-miR-466b-5p, mmu-miR-466i-5p, mmu-miR-466c-5p, mmu-miR-680, mmu-miR-5125, mmu-miR-30e-5p, mmu-miR-295-3p, mmu-miR-669f-3p, mmu-miR-3572-3p, mmu-miR-758-3p, mmu-miR-3085-3p, mmu-miR-105, mmu-miR-467e-5p, mmu-miR-30a-5p,
mmu-miR-369-3p, mmu-miR-302b-3p, mmu-miR-335-3p, mmu-miR-338-5p, mmu-miR-185-5p

microRNA set: bicellular tight junction (GO:0005923)
